# ZSCAN10 (zinc finger and SCAN domain containing 10)

Organism: Homo sapiens
Source: ChEA3 tissue library, osteoblast
Content: genes co-expressed with the factor in samples of this tissue

Co-expressed genes (300):
SIGLEC10, GABRG3, OR1X1P, KCNJ6, ESF1, MAS1, LDHBP1, ZNF354B, LRG1, GPR82, CA14, NET1, ZC3H8, NSRP1, ACSL6, RHBG, RASSF3, CTB-159G17.3, HLA-V, CDH12, MARVELD3, C9orf85, XKR9, OR4C3, PSMG4,
CABP4, MORN3, PIWIL3, FAM153A, HINT3, MYT1L, PSMC3IP, TCEANC2, C1orf115, HMGN5, DNAAF1, IFT54, CASP16P, XKR4, DRC8, LCN8, TCF23, TAF3, CTC-543D15.1, MS4A10, NECTIN4-AS1, USHBP1, IGHVII-30-43, SPIB, CSF2RA,
TMBIM7P, RPS6P20, SLC9A4, ZNF157, HYAL4, IGHG1, OLA1P2, RP11-2I17.1, ZNF326, CWC27, ASPHD1, PCNPP2, GUCY2EP, CACNG8, C22orf46P, GDF11, CDHR4, MEFV, RP11-467J12.4, KBTBD12, RP11-58E21.1, ARHGAP11A, TCEAL2, CTC-281F24.3, HNRNPH3,
H2BC26, CCDC148, ZRSR2, UPF3B, PRSS27, SEC14L3, BTBD17, HTR3E, BORCS8, CIMIP5, CTB-134H23.3, IKZF3, SPATA21, LAIR1, POU2AF1, FOXA2, SPACA6, BPIFA2, TCEAL3, AC093826.1, SYF2, CEACAM22P, PALM3, AC007347.1, RP11-814E24.1,
ADIPOQ, PNLIPRP1, CACNA1F, EPB41L4A, DUX4L19, CHCHD7, SIAE, AL354828.2, NUDT16, WDR43, AP4S1, GXYLT1, ALG14, CCDC90B, AC131263.1, ANP32A, RBM47, CA11, AC109486.1, AC092933.4, RP11-566K19.12, MYOZ3, HES2, PKP4, UTP11,
CTRC, EIF4E1B, VSIG1, MYO1F, UQCRB, SLC11A1, SMIM10L1, FAM74A4, PRB1, CENPB, SCIMP, CCDC34, AC110926.4, CYP4F11, RNF20, COA8, ALDH1L1, FBXO48, FUT2, SYP, RIC3, BBLN, PLEKHA4, NSA2, RBM22P2,
SYTL1, PAIP2B, TASL, SLC5A5, NDUFV3, CCL5, GPATCH4, CREB3L3, PABIR3, LRRC69, ZNF707, SLC16A10, METAP2, SCRT2, RPL26, AC073657.1, ITGAX, C1orf210, BNIP3P37, ZSWIM9, HIRIP3, AC243687.1, IGIP, HTATSF1, RP11-66N5.2,
GSG1L, DCX, LLPH, TAF15, PDCD6IPP2, FBXW4, MTURN, TATDN1, CYTH4, ARL5C, WDR74, RP11-231P20.2, NME7, GRAP2, PCDH11Y, ZNF101, NIBAN3, ROPN1B, MOCS2, RAB13, HMGB1P39, MAP3K13, P2RX5-TAX1BP3, NSG1, TTLL11,
FFAR4, SH2D3A, NFKBIB, RP11-362F19.2, MFAP1, MYO3B, SSX2B, AC005086.2, SLC25A21, C12orf60, CCDC13, RAD51C, RAB11FIP4, GRAMD4P3, TSLIG3C, KLB, ACKR2, ELOC, SH2D6, RPL37, ZNF835, TVP23C, ATP1B4, ARHGAP11B, SNF8,
FUT1, SVOPL, PIGP, VIL1, CCDC88B, YWHAQP5, PPIAL4G, SAG, DSCAML1, CCR4, EIF5B, SAP18, RP11-356I18.1, CFAP92, TRAK2, MOGAT3, SLC34A1, RP11-492D6.3, PRAMEF7, C22orf39, PIN4, DAND5, ELAVL4, VWA5B1, COX6B2,
RPS6KA5, PCDHB1, CYP4B1, SNRPF, SHC1P2, PTPN2, TSR2, GAGE12E, IK, BNIP3P28, EFCAB11, AC007040.11, RP11-483E23.2, KIAA1210, MEIOC, CDH17, GEMIN6, AC073065.3, TMEM40, NDUFAF6, LIM2, MTRES1, RP11-390M11.1, OARD1, TNFRSF9,
RNFT2, TMEM78, RP11-153M7.3, PYHIN1, FSD2, MROH7, PIWIL1, MACC1, ABHD12B, CDK11B, MROH5, MRPS18C, RPL11, SPATA31D4, HAMP, COX6C, KIN, ANKRD62, RP11-229P13.2, LCK, MYADML, RPS12, RP4-701O16.5, TMEM105, RPL7
